Zollinger-Ellison syndrome
Homo sapiens, Alliance of Genome Resources disease annotations

A syndrome that is characterized by the development of a one or more tumors (gastrinoma) in the pancreas, duodenum, or both that secrete excessive levels of gastrin, a hormone that stimulates production of acid by the stomach.

Identifier: DOID:0050782
Parent terms: is a peptic ulcer disease; is a stomach disease; is a Paraneoplastic Endocrine Syndromes; is a Gastrointestinal Neoplasms
Evidence codes: IDA direct assay; IEP expression pattern

Associated genes (3):
- IGF1R (insulin like growth factor 1 receptor): marker, IEP PMID:15867218
- ALB (albumin): marker, IEP PMID:908508
- EGF (epidermal growth factor): implicated, IDA PMID:10811321
